Organism: Xenopus laevis
Source: Gene Ontology annotations
Aspect: molecular function
Further genes annotated only to more specific terms: 317
Evidence codes: IEA electronic annotation

Genes annotated directly: enables, IEA (26):
- aqp8.S (aquaporin 8 S homeolog)
- aqp2.L (aquaporin 2 L homeolog)
- aqp4.L (aquaporin 4 L homeolog)
- best3.L (bestrophin 3 L homeolog)
- mip.S (major intrinsic protein of lens fiber S homeolog)
- aqp2.S (aquaporin 2 S homeolog)
- mip.L (major intrinsic protein of lens fiber L homeolog)
- aqp3.L (aquaporin 3 (Gill blood group) L homeolog)
- aqp8.L (aquaporin 8 L homeolog)
- panx2.S (pannexin 2 S homeolog)
- best4.L (bestrophin 4 L homeolog)
- aqp7.S (aquaporin 7 S homeolog)
- aqp5.S (aquaporin 5 S homeolog)
- aqp1.S (aquaporin 1 (Colton blood group) S homeolog)
- aqp11.L (aquaporin 11 L homeolog)
- panx1.L (pannexin 1 L homeolog)
- XB5993457.S (provisional ortholog of aquaporin 4 S homeolog)
- best2.S (bestrophin 2 S homeolog)
- best2.L (bestrophin 2 L homeolog)
- aqp9.S (aquaporin 9 S homeolog)
- aqp9.L (aquaporin 9 L homeolog)
- aqp3.S (aquaporin 3 (Gill blood group) S homeolog)
- panx2.L (pannexin 2 L homeolog)
- aqp1.L (aquaporin 1 (Colton blood group) L homeolog)
- best1.L (bestrophin 1 L homeolog)
- aqp7.L (aquaporin 7 L homeolog)

GO term: channel activity
Enables the energy-independent facilitated diffusion of a solute through a transmembrane aqueous pore or channel. Stereospecificity is not exhibited but this transport may be specific for a particular molecular species or class of molecules.
Identifier: GO:0015267
Synonyms: channel/pore class transporter activity; nonselective channel activity
Parent terms: is a passive transmembrane transporter activity
Child terms with annotated genes: monoatomic ion channel activity (315); ammonium channel activity (6); water channel activity (4); wide pore channel activity (1); gated channel activity (224)
